Set: MP_ABNORMAL_LYMPHATIC_VESSEL_MORPHOLOGY
Species: Mus musculus
Database: MSigDB 2026.2.Mm, Mammalian Phenotype Ontology
Description: any structural anomaly of any component of the network of vessels that carries lymph around the body
Exact source: MP:0001879

Members (70):
- 4933434E20Rik
- Adamts3 (ADAM metallopeptidase with thrombospondin type 1 motif 3)
- Angpt2 (angiopoietin 2)
- Angptl4 (angiopoietin-like 4)
- Antxr2 (anthrax toxin receptor 2)
- Atg16l1 (autophagy related 16 like 1)
- Awat2 (acyl-CoA wax alcohol acyltransferase 2)
- B9d2 (B9 protein domain 2)
- Brd2 (bromodomain containing 2)
- Casz1 (castor zinc finger 1)
- Ccbe1 (collagen and calcium binding EGF domains 1)
- Cdh5 (cadherin 5)
- Clec1b (C-type lectin domain family 1, member b)
- Cmip (c-Maf inducing protein)
- Crim1 (cysteine rich transmembrane BMP regulator 1)
- Cyp26b1 (cytochrome P450, family 26, subfamily b, polypeptide 1)
- Cyp51 (cytochrome P450, family 51)
- Dhx35 (DEAH-box helicase 35)
- Dstn (destrin)
- Efnb2 (ephrin B2)
- Elk3 (ETS transcription factor ELK3)
- Flt4 (FMS-like tyrosine kinase 4)
- Foxc2 (forkhead box C2)
- Gdf2 (growth differentiation factor 2)
- Gjb2 (gap junction protein, beta 2)
- Heg1 (heart development protein with EGF-like domains 1)
- Ighm (immunoglobulin heavy constant mu)
- Kdr (kinase insert domain protein receptor)
- Lgals8 (lectin, galactose binding, soluble 8)
- Lpar4 (lysophosphatidic acid receptor 4)
- Lyve1 (lymphatic vessel endothelial hyaluronan receptor 1)
- Lztr1 (leucine-zipper-like transcriptional regulator, 1)
- Mdfic (MyoD family inhibitor domain containing)
- Morc2a (microrchidia 2A)
- Nf1 (neurofibromin 1)
- Nrp2 (neuropilin 2)
- Pdpn (podoplanin)
- Pdzk1 (PDZ domain containing 1)
- Pik3ca (phosphatidylinositol-4,5-bisphosphate 3-kinase catalytic subunit alpha)
- Plcg2 (phospholipase C, gamma 2)
- Plxna1 (plexin A1)
- Plxna2 (plexin A2)
- Polb (polymerase (DNA directed), beta)
- Ppp1r13b (protein phosphatase 1, regulatory subunit 13B)
- Prox1 (prospero homeobox 1)
- Psph (phosphoserine phosphatase)
- Ptger4 (prostaglandin E receptor 4 (subtype EP4))
- Pth1r (parathyroid hormone 1 receptor)
- Ptpn14 (protein tyrosine phosphatase, non-receptor type 14)
- Rag1 (recombination activating 1)
- Ramp2 (receptor (calcitonin) activity modifying protein 2)
- Rpgrip1l (Rpgrip1-like)
- Sema3f (sema domain, immunoglobulin domain (Ig), short basic domain, secreted, (semaphorin) 3F)
- Sema3g (sema domain, immunoglobulin domain (Ig), short basic domain, secreted, (semaphorin) 3G)
- Setd5 (SET domain containing 5)
- Sh3pxd2a (SH3 and PX domains 2A)
- Smg9 (SMG9 nonsense mediated mRNA decay factor)
- Sox18 (SRY (sex determining region Y)-box 18)
- Svep1 (sushi, von Willebrand factor type A, EGF and pentraxin domain containing 1)
- Syk (spleen tyrosine kinase)
- Tbx1 (T-box 1)
- Tent5c (terminal nucleotidyltransferase 5C)
- Tie1 (tyrosine kinase with immunoglobulin-like and EGF-like domains 1)
- Tmem204 (transmembrane protein 204)
- Tulp4 (TUB like protein 4)
- Ube3b (ubiquitin protein ligase E3B)
- Vegfa (vascular endothelial growth factor A)
- Vegfc (vascular endothelial growth factor C)
- Vezf1 (vascular endothelial zinc finger 1)
- Zbtb46 (zinc finger and BTB domain containing 46)
